adult male Ce
Caenorhabditis elegans, WormBase development annotations

The stage after an male animal is fully-developed and reaches maturity.

Identifier: WBls:0000056
Parent terms: is a adult Ce

Genes expressed at this stage (3):
- cyb-1 (G2/mitotic-specific cyclin-B1): WBPaper00051501
- daf-7 (Dauer larva development regulatory growth factor daf-7): WBPaper00050682
- lov-1 (Location of vulva defective 1): WBPaper00003680
